Organism: Homo sapiens
Source: Harmonizome dataset PFOCR Pathway Figure Associations 2024
Set type: pathway
Association: protein-pathway associations extracted from figures in published literature
Measurement: association by literature curation

Genes (20):
APC, BCL9, CCDC88C, CCND1, CCND2, CCND3, CSNK1G1, CTNNB1, CTNNBIP1, CXXC4, EP300, FBXW2, FOSL1, FRAT1, LRP6, NLK, PITX2, PORCN, SFRP4, TLE1

Gene list: PMC2957845__F6
Scheme of the Wnt signalling pathway including proteins from the RT-PCR array (Pathway Figure Optical Character Recognition, )
Study: PMC2957845
Link: https://pfocr.wikipathways.org/figures/PMC2957845__F6.html
